Organism: Rattus norvegicus
Source: miEAA, KEGG mature

microRNAs (24):
rno-let-7a-5p, rno-miR-1-3p, rno-miR-133a-3p, rno-miR-145-5p, rno-miR-16-5p, rno-miR-181a-5p, rno-miR-18a-5p, rno-miR-19b-3p, rno-miR-200a-3p, rno-miR-206-3p, rno-miR-25-3p, rno-miR-26b-5p, rno-miR-27a-3p, rno-miR-27b-3p, rno-miR-290, rno-miR-30a-5p, rno-miR-30b-5p, rno-miR-30c-1-3p, rno-miR-30c-5p, rno-miR-322-5p, rno-miR-34a-3p, rno-miR-34a-5p, rno-miR-384-5p, rno-miR-433-3p

microRNA set: Thyroid hormone signaling pathway
